Organism: Homo sapiens
Source: Enrichr library Rummagene transcription factors
Set type: gene sets mined from supplementary tables of open-access papers
Resource: https://rummagene.com/

Genes (29):
- PLAC8 (placenta associated 8)
- HELZ2 (helicase with zinc finger 2)
- CD84 (CD84 molecule)
- SACS (sacsin molecular chaperone)
- APOBEC3B (apolipoprotein B mRNA editing enzyme catalytic subunit 3B)
- MICAL2 (microtubule associated monooxygenase, calponin and LIM domain containing 2)
- CCL5 (C-C motif chemokine ligand 5)
- FPR1 (formyl peptide receptor 1)
- RUNX1 (RUNX family transcription factor 1)
- SH2D1A (SH2 domain containing 1A)
- ABL2 (ABL proto-oncogene 2, non-receptor tyrosine kinase)
- APOBEC3F (apolipoprotein B mRNA editing enzyme catalytic subunit 3F)
- FCGR3A (Fc gamma receptor IIIa)
- IL2RA (interleukin 2 receptor subunit alpha)
- APOBEC3G (apolipoprotein B mRNA editing enzyme catalytic subunit 3G)
- COL8A1 (collagen type VIII alpha 1 chain)
- SH2B3 (SH2B adaptor protein 3)
- FCGR3B (Fc gamma receptor IIIb)
- MDM2 (MDM2 proto-oncogene)
- EMILIN2 (elastin microfibril interfacer 2)
- CNR2 (cannabinoid receptor 2)
- RNF122 (ring finger protein 122)
- ITPKC (inositol-trisphosphate 3-kinase C)
- APOBEC3H (apolipoprotein B mRNA editing enzyme catalytic subunit 3H)
- APOBEC3D (apolipoprotein B mRNA editing enzyme catalytic subunit 3D)
- POU2F2 (POU class 2 homeobox 2)
- PXDC1 (PX domain containing 1)
- NKAIN1 (sodium/potassium transporting ATPase interacting 1)
- THEMIS (thymocyte selection associated)

Gene list: PMC10363146-41598 2023 38681 MOESM1 ESM.pdf-485-NFE2 NFE2
Study: PMC10363146
